Organism: Homo sapiens
Source: ChEA3 tissue library, lung
Content: genes co-expressed with the factor in samples of this tissue

Co-expressed genes (300):
COL2A1, DCAF12L1, KRT28, HELT, TFAP2B, TUBB2B, DLX5, CDH24, UTS2R, VCX, HMX1, ADGRB2, HMGB3P10, OR2H5P, LL0XNC01-240C2.1, AP002530.2, ZNF285BP, SEPHS1, HOXD13, GPR62, POU2AF3, PHB1P6, AC017104.4, PPM1AP1, GBX1,
SPINK6, LRIT3, SOX9, ADNP2, POU4F3, TMEFF2, FOXD4L1, RP4-597N16.1, MREGP1, RP4-612B18.3, DHX9, AMY2A, MRPL40P1, AC009336.19, PCDH19, RP1-101K10.4, GPR161, SRRM5, RPS15AP36, DIRAS1, AP001331.1, RP11-565J7.1, AC090286.2, FOXD4L6, TMEM183AP1,
C1QL4, FOXI1, DUSP9, CDH22, FREY1, PITX2, PHB1P5, HNRNPA1, TUBB, H2BW2, SPMIP10, SMO, PLPPR3, AK4P5, CBX2, HMGN5, RP11-197B12.1, HOXC9, FDPSP8, OR2H2, RP11-66N11.6, NSG1, MTA2, CNP, HMGN1P13,
AC117947.1, HNRNPA0, SNRPFP2, RBM15B, AMH, ST8SIA2, CENPL, C22orf31, ZNF519P4, BAMBI, DCAF4L1, H3-3A, NT5DC2, B4GALNT1, RP11-38J22.2, DBIP2, MACROH2A2, GRIK2, VHLL, TMSB15A, HOXC10, CENPF, RP11-1021O19.2, ZCCHC12, ZKSCAN8P2,
SOWAHA, KRT9, ACTG1P22, CCNE1, SLC22A17, AP002414.1, ANKRD34B, GS1-304P7.1, NKX2-5, FAM169A, MARCKSL1, SEPTIN14P12, KCNAB3, MTCO1P12, FEN1, AL022345.7, RP11-488L18.6, LPGAT1, B4GALNT4, FOXD4L4, ENO1P4, MEX3A, LMNB1, FAM171A2, CCSAP,
CBS, DBN1, RNF182, FH, VPS37D, RP11-734C14.2, ZWINT, TCF3, LIN9, PARP1, RORB, FBXO5, OR11M1P, GS1-304P7.2, RTL6, HS6ST1, UBE2QL1, CDK2, VN1R90P, UCHL1, CCNJ, CLCP2, UCK1, CNTF, IPO9,
FBN3, NUF2, TMEFF1, PCDHB2, MDK, RP3-336K20__B.2, OR2T8, DTL, CFL1P8, AC018641.7, LRP1B, PIANP, UBFD1, RPL12P30, KCTD3, RP11-1167A19.6, SLC26A10P, SOSTDC1, C1QL1, FAM171A1, CBX1, GSC, RGS21, SV2A, LRP3,
APLP1, RP11-447H19.2, RP11-325P15.1, CSPG5, CDCA5, LRRC66, CEP170, RPRD1A, TMEM35A, CCKBR, HNRNPR, CADM4, CDC42EP4, GTSE1, MEX3C, BCL7A, CTD-2367A17.1, MYLK2, HMX3, FZD9, CERS6, CDC25A, KISS1R, VASH2, SPINDOC,
ADAM1A, KIF7, LZTS2, AHCTF1, FAM168B, ETNK2, ZFTA, PHF13, GTF3C4, ZNF618, NXPH4, SMIM13, ANP32E, APAF1, RP5-1099C19.2, HNRNPF, TAF5L, CTB-50L17.10, KIF18B, CDK2AP1, BAZ1B, CCDC106, NRTN, SEPTIN8, CORT,
EIF3KP1, HOXA9, SOX4, CHST14, ASIC1, PAX2, RP11-15H20.2, IP6K2, BRSK1, DYNC1I1, SLC39A6, MAGED4B, EIF3LP3, LLGL1, CS, EFS, PPAN-P2RY11, TMEM237, GPR27, FOXM1, RNPEP, MEP1B, TXNDC16, HDAC2, OR5G5P,
TUBB3, PPP4R2, TRIM11, KLHL14, AL022345.10, TOMM20, ZBTB39, SHISA8, DSEL, SLC25A3, USP46, RP11-216N14.5, PTMAP1, KLHL13, AADAT, PLK2, SCRN1, MEX3B, GRM2, VCP, EIF4H, SZRD1, DBNDD1, PHF23, PRIMA1,
GTF2F1, TUBB2A, ZNF48, ILF3, MLLT11, CAVIN4, PTOV1, TIMM17A, FNDC4, PRCC, SAE1, ACNATP, HOXC11, SMC1A, UBL4B, HMGB2, TLX3, PLPPR4, PRC1, BOC, LDHB, PCNPP1, ZNF833P, ATP5F1B, PAK6

Transcription factor: MSX2 (msh homeobox 2)
